positive regulation of intestinal epithelial structure maintenance
Rattus norvegicus, Gene Ontology annotations

Any process the increases the rate, frequency or extent of intestinal epithelial structure maintenance, a tissue homeostatic process required for the maintenance of the structure of the intestinal epithelium.

Identifier: GO:0060731
Parent terms: is a positive regulation of digestive system process; is a regulation of intestinal epithelial structure maintenance
Regulates: positively regulates intestinal epithelial structure maintenance
Aspect: biological process
Evidence codes: ISO sequence orthology

Genes annotated directly (1):
- Slc22a5 (solute carrier family 22 member 5): involved in, ISO
